Organism: Homo sapiens
Source: miEAA, TransmiR Transcription factors precursor

microRNAs (1):
hsa-mir-4485

microRNA set: HDAC8
